Isolated aniridia ORPHA:250923
Homo sapiens, Enrichr library Orphanet Augmented 2021

Set type: genes associated with a disease
Resource: http://www.orphadata.org/

Genes (103):
- ABI2 (abl interactor 2)
- AGAP1 (ArfGAP with GTPase domain, ankyrin repeat and PH domain 1)
- AMOTL2 (angiomotin like 2)
- ANTXR1 (ANTXR cell adhesion molecule 1)
- ARHGAP21 (Rho GTPase activating protein 21)
- ARHGAP35 (Rho GTPase activating protein 35)
- ARHGAP39 (Rho GTPase activating protein 39)
- ASIC1 (acid sensing ion channel subunit 1)
- ATP2A2 (ATPase sarcoplasmic/endoplasmic reticulum Ca2+ transporting 2)
- B4GALNT1 (beta-1,4-N-acetyl-galactosaminyltransferase 1)
- BACE1 (beta-secretase 1)
- CAMSAP2 (calmodulin regulated spectrin associated protein family member 2)
- CAP2 (cyclase associated actin cytoskeleton regulatory protein 2)
- CDC42BPA (CDC42 binding protein kinase alpha)
- CHST3 (carbohydrate sulfotransferase 3)
- CKAP5 (cytoskeleton associated protein 5)
- CSPG5 (chondroitin sulfate proteoglycan 5)
- DAB2IP (DAB2 interacting protein)
- DCLK2 (doublecortin like kinase 2)
- DDAH1 (dimethylarginine dimethylaminohydrolase 1)
- DST (dystonin)
- DYNC1LI2 (dynein cytoplasmic 1 light intermediate chain 2)
- DYNC2H1 (dynein cytoplasmic 2 heavy chain 1)
- DZIP1 (DAZ interacting zinc finger protein 1)
- EGFR (epidermal growth factor receptor)
- EHBP1 (EH domain binding protein 1)
- ENAH (ENAH actin regulator)
- EPB41L1 (erythrocyte membrane protein band 4.1 like 1)
- FAM171B (family with sequence similarity 171 member B)
- FAT1 (FAT atypical cadherin 1)
- FJX1 (four-jointed box kinase 1)
- FMNL2 (formin like 2)
- FOXC1 (forkhead box C1)
- GLRB (glycine receptor beta)
- GPR161 (G protein-coupled receptor 161)
- HSPA12A (heat shock protein family A (Hsp70) member 12A)
- IPO9 (importin 9)
- KCTD1 (potassium channel tetramerization domain containing 1)
- KCTD3 (potassium channel tetramerization domain containing 3)
- KIAA1549 (KIAA1549)
- KIAA1549L (KIAA1549 like)
- KIRREL1 (kirre like nephrin family adhesion molecule 1)
- LARP6 (La ribonucleoprotein 6, translational regulator)
- LCA5 (lebercilin LCA5)
- LIFR (LIF receptor subunit alpha)
- LIMCH1 (LIM and calponin homology domains 1)
- LRP11 (LDL receptor related protein 11)
- LRP4 (LDL receptor related protein 4)
- LRP6 (LDL receptor related protein 6)
- MAGI1 (membrane associated guanylate kinase, WW and PDZ domain containing 1)
- MAGI3 (membrane associated guanylate kinase, WW and PDZ domain containing 3)
- MAP1B (microtubule associated protein 1B)
- MAP4 (microtubule associated protein 4)
- MAPK8IP1 (mitogen-activated protein kinase 8 interacting protein 1)
- MARK1 (microtubule affinity regulating kinase 1)
- MATCAP2 (microtubule associated tyrosine carboxypeptidase 2)
- MEIS2 (Meis homeobox 2)
- MID1 (midline 1)
- MPDZ (multiple PDZ domain crumbs cell polarity complex component)
- MTCL1 (microtubule crosslinking factor 1)
- MTSS2 (MTSS I-BAR domain containing 2)
- NCKAP1 (NCK associated protein 1)
- NCS1 (neuronal calcium sensor 1)
- NLGN2 (neuroligin 2)
- NR2F1 (nuclear receptor subfamily 2 group F member 1)
- NR2F2 (nuclear receptor subfamily 2 group F member 2)
- NUAK1 (NUAK family kinase 1)
- NUCKS1 (nuclear casein kinase and cyclin dependent kinase substrate 1)
- OCRL (OCRL inositol polyphosphate-5-phosphatase)
- PAX6 (paired box 6)
- PCDH7 (protocadherin 7)
- PCLO (piccolo presynaptic cytomatrix protein)
- PDE8B (phosphodiesterase 8B)
- PFN2 (profilin 2)
- PREPL (prolyl endopeptidase like)
- PRKAA2 (protein kinase AMP-activated catalytic subunit alpha 2)
- PTPN11 (protein tyrosine phosphatase non-receptor type 11)
- PTPN21 (protein tyrosine phosphatase non-receptor type 21)
- QSER1 (glutamine and serine rich 1)
- RASSF8 (Ras association domain family member 8)
- RBFOX2 (RNA binding fox-1 homolog 2)
- RHOBTB3 (Rho related BTB domain containing 3)
- SCARA3 (scavenger receptor class A member 3)
- SEPTIN8 (septin 8)
- SERTAD4 (SERTA domain containing 4)
- SEZ6L2 (seizure related 6 homolog like 2)
- SMARCA1 (SNF2 related chromatin remodeling ATPase 1)
- SPIRE1 (spire type actin nucleation factor 1)
- STXBP1 (syntaxin binding protein 1)
- TANC1 (tetratricopeptide repeat, ankyrin repeat and coiled-coil containing 1)
- TCAF1 (TRPM8 channel associated factor 1)
- TEAD1 (TEA domain transcription factor 1)
- TENM3 (teneurin transmembrane protein 3)
- TGFB2 (transforming growth factor beta 2)
- TJP1 (tight junction protein 1)
- TMEM237 (transmembrane protein 237)
- TRIM2 (tripartite motif containing 2)
- TRIM44 (TRIM family member 44)
- WASF1 (WASP family member 1)
- ZFHX4 (zinc finger homeobox 4)
- ZFYVE9 (zinc finger FYVE-type containing 9)
- ZNF112 (zinc finger protein 112)
- ZNF664 (zinc finger protein 664)
